# inorganic cation import into cell

Organism: Homo sapiens
Source: Harmonizome dataset GO Biological Process Annotations
Set type: biological process
Association: gene-biological process associations from curated gene annotations
Measurement: association by literature curation

The directed movement of inorganic cations from outside of a cell into the cytoplasmic compartment. This may occur via transport across the plasma membrane or via endocytosis. (Gene Ontology, GO_0098659)

Genes (12):
- STEAP4 (STEAP4 metalloreductase)
- SLC11A2 (solute carrier family 11 member 2)
- HFE (homeostatic iron regulator)
- STEAP2 (STEAP2 metalloreductase)
- PICALM (phosphatidylinositol binding clathrin assembly protein)
- STEAP1B (STEAP family member 1B)
- SLC8A3 (solute carrier family 8 member A3)
- STEAP3 (STEAP3 metalloreductase)
- SLC31A1 (solute carrier family 31 member 1)
- SLC9A1 (solute carrier family 9 member A1)
- STEAP1 (STEAP family member 1)
- ATP2B4 (ATPase plasma membrane Ca2+ transporting 4)

Link: http://amigo.geneontology.org/amigo/term/GO:0098659
